microRNA set: platelet alpha granule lumen
Species: Homo sapiens
Database: miEAA, miRPathDB GO Cellular component mature

microRNAs (4):
hsa-miR-200a-3p, hsa-miR-297, hsa-miR-29a-3p, hsa-miR-29b-3p
